# Dendritic cell, Undefined, Gastric Cancer

Organism: Mus musculus
Source: CellMarker 2.0
Tissue: Undefined
Condition: Gastric Cancer

Marker genes (1):
- Pld4 (phospholipase D family member 4): experiment (PMID 34433583)

Cell Ontology: CL:0000451
Papers: Epigenetic promoter alterations in GI tumour immune-editing and resistance to immune checkpoint inhibition. Gut 2021 (PMID 34433583)
